# rno-miR-331-3p

Organism: Rattus norvegicus
Source: miRDB v6.0
Method: targets predicted by MirTarget, scored from 50 to 100; a score above 80 is most likely real

Predicted targets, score 80 to 90 (24):
- B4galt2 (beta-1,4-galactosyltransferase 2)
- C4h12orf71 (similar to human chromosome 12 open reading frame 71)
- Cant1 (calcium activated nucleotidase 1)
- Dclre1b (DNA cross-link repair 1B)
- Dock8 (dedicator of cytokinesis 8)
- Dus4l (dihydrouridine synthase 4-like)
- Furin (furin (paired basic amino acid cleaving enzyme))
- Grk5 (G protein-coupled receptor kinase 5)
- Lyrm7 (LYR motif containing 7)
- Mtss2 (MTSS I-BAR domain containing 2)
- Nlrc4 (NLR family, CARD domain containing 4)
- Pabpn1 (poly(A) binding protein, nuclear 1)
- Phlpp1 (PH domain and leucine rich repeat protein phosphatase 1)
- Sarm1 (sterile alpha and TIR motif containing 1)
- Snrpf (small nuclear ribonucleoprotein polypeptide F)
- Snw1 (SNW domain containing 1)
- Socs1 (suppressor of cytokine signaling 1)
- Tbkbp1 (TBK1 binding protein 1)
- Tjap1 (tight junction associated protein 1)
- Tmem273 (transmembrane protein 273)
- Usp5 (ubiquitin specific peptidase 5)
- Vipas39 (VPS33B interacting protein, apical-basolateral polarity regulator, spe-39 homolog)
- Zc3h7b (zinc finger CCCH-type containing 7B)
- Zfp652 (zinc finger protein 652)

Predicted targets, score 90 to 100 (5):
- Cpsf2 (cleavage and polyadenylation specific factor 2)
- Dlk2 (delta like non-canonical Notch ligand 2)
- Ptpn2 (protein tyrosine phosphatase, non-receptor type 2)
- Sema7a (semaphorin 7A (John Milton Hagen blood group))
- Tmem167b (transmembrane protein 167B)
